EGFR messenger RNA (EGFR mRNA)
Therapeutic Target Database, clinical trial target

Gene: EGFR
Synonyms: Receptor tyrosine-protein kinase erbB-1 (mRNA); Proto-oncogene c-ErbB-1 (mRNA); HER1 (mRNA); Epidermal growth factor receptor (mRNA); ERBB1 (mRNA); ERBB (mRNA); EGFR (mRNA)
Class: mRNA target
EC number: EC 2.7.10.1
Function: Receptor tyrosine kinase binding ligands of the EGF family and activating several signaling cascades to convert extracellular cues into appropriate cellular responses. Known ligands include EGF, TGFA/TGF-alpha, AREG, epigen/EPGN, BTC/betacellulin, epiregulin/EREG and HBEGF/heparin-binding EGF. Ligand binding triggers receptor homo- and/or heterodimerization and autophosphorylation on key cytoplasmic residues. The phosphorylated receptor recruits adapter proteins like GRB2 which in turn activates complex downstream signaling cascades. Activates at least 4 major downstream signaling cascades including the RAS-RAF-MEK-ERK, PI3 kinase-AKT, PLCgamma-PKC and STATs modules. May also activate the NF-kappa-B signaling cascade. Also directly phosphorylates other proteins like RGS16, activating its GTPase activity and probably coupling the EGF receptor signaling to the G protein-coupled receptor signaling. Also phosphorylates MUC1 and increases its interaction with SRC and CTNNB1/beta-catenin. Plays a role in enhancing learning and memory performance.

Drugs by highest clinical status
Phase 3: AC0010 (inhibitor)
Phase 1/2: EGFR antisense DNA; CK-101 (inhibitor)
Phase 1: Pyrotinib (inhibitor)
